ISG15 transferase activity
Homo sapiens, Gene Ontology annotations

Catalysis of the transfer of ISG15 from one protein to another via the reaction X-ISG15 + Y = Y-ISG15 + X, where both X-ISG15 and Y-ISG15 are covalent linkages.

Identifier: GO:0042296
Parent terms: is a ubiquitin-like protein transferase activity
Child terms with annotated genes: ISG15 conjugating enzyme activity (1); ISG15 ligase activity (3)
Aspect: molecular function
Evidence codes: IBA biological aspect of ancestor; IDA direct assay; IEA electronic annotation

Genes annotated directly (4):
- UBE2E1 (ubiquitin conjugating enzyme E2 E1): enables, IDA PMID:16428300; IBA
- UBE2L6 (ubiquitin conjugating enzyme E2 L6): enables, IDA (part of ISG15-protein conjugation) PMID:15131269; IBA; IEA
- UBE2E2 (ubiquitin conjugating enzyme E2 E2): enables, IDA PMID:16428300; IBA
- HERC5 (HECT and RLD domain containing E3 ubiquitin protein ligase 5): enables, IDA PMID:20308324; IBA

Further genes annotated to more specific terms (2):
ARIH1 HERC6
